Relations of Homo sapiens PKD1P1 in curated interaction databases, through Pathway Commons

PKD1P1 interacts with HMBOX1 (BioGRID) [PMID 25416956]; TRAF4 (BioGRID) [PMID 25416956]; UBA5 (BioGRID) [PMID 21516116]; VIRMA (BioGRID) [PMID 29507755].